Set: GOBP_POSITIVE_REGULATION_OF_HEMATOPOIETIC_STEM_CELL_PROLIFERATION
Species: Mus musculus
Database: MSigDB 2026.2.Mm, GO biological process
Description: positive regulation of hematopoietic stem cell proliferation
Exact source: GO:1902035

Members (7):
Atxn1l, Cxcl1, Kat7, Kitl, N4bp2l2, Pdcd2, Thpo
